Transcription factor: Rora (RAR-related orphan receptor alpha)
Species: Mus musculus
Database: TFLink, small-scale evidence

Targets (12):
- Cpt1b (carnitine palmitoyltransferase 1b, muscle): inferred by curator [TRRUST]; PMID 15199055, 29087512
- Bmal1 (basic helix-loop-helix ARNT like 1): chromatin immunoprecipitation assay, inferred by curator [GTRD, TRRUST]; PMID 29087512, 15312651, 27924024
- Pcp2 (Purkinje cell protein 2 (L7)): inferred by curator [TRRUST]; PMID 29087512, 9224660
- Apoa1 (apolipoprotein A-I): chromatin immunoprecipitation assay, inferred by curator [GTRD, TRRUST]; PMID 14751813, 29087512, 27924024
- Cav3 (caveolin 3): inferred by curator [TRRUST]; PMID 15199055, 29087512
- Ptpru (protein tyrosine phosphatase receptor type U): inferred by curator [TRRUST]; PMID 29087512, 9224660
- Cyp7b1 (cytochrome P450, family 7, subfamily b, polypeptide 1): inferred by curator [TRRUST]; PMID 29087512, 18055760
- Apoc3 (apolipoprotein C-III): inferred by curator [TRRUST]; PMID 14751813, 29087512
- Lamb1 (laminin B1): inferred by curator [TRRUST]; PMID 29087512, 8645318
- Npsr1 (neuropeptide S receptor 1): chromatin immunoprecipitation assay, inferred by curator [GTRD, TRRUST]; PMID 29087512, 23565190, 27924024
- E2f1 (E2F transcription factor 1): inferred by curator [TRRUST]; PMID 24891616, 29087512
- Ppara (peroxisome proliferator activated receptor alpha): chromatin immunoprecipitation assay, inferred by curator [GTRD, TRRUST]; PMID 29087512, 27924024, 25003192
